# MK-1064

Organism: Homo sapiens
Source: Probes & Drugs

Targets (4):
- CYP3A4 (cytochrome P450 family 3 subfamily A member 4): biochemical pActivity 4.78
- HCRTR1 (hypocretin receptor 1): antagonist; biochemical pActivity 5.8; cellular pActivity 5.78
- HCRTR2 (hypocretin receptor 2): antagonist; biochemical pActivity 9.3; cellular pActivity 8.52
- HTR2A (5-hydroxytryptamine receptor 2A): biochemical pActivity 5.34
